microRNA set: antigen processing and presentation of exogenous protein antigen via MHC class Ib, TAP-dependent (GO:0002481)
Species: Mus musculus
Database: miEAA, GO Annotations indirect mature

microRNAs (9):
- mmu-miR-466c-5p
- mmu-miR-1904
- mmu-miR-466o-5p
- mmu-miR-568
- mmu-miR-466b-5p
- mmu-miR-511-3p
- mmu-miR-544-3p
- mmu-miR-122-5p
- mmu-miR-876-5p
